Organism: Homo sapiens
Source: Rat Genome Database disease ontology annotations
Evidence codes: IAGP association of genotype and phenotype

Genes annotated directly (1):
- H4C3 (H4 clustered histone 3): IAGP from ClinVar; IAGP from OMIM; IAGP from ClinVar PMID:15808514; 1 more

Disease: Tessadori-Bicknell-van Haaften neurodevelopmental syndrome 1
This disease is characterized by poor overall growth with short stature, microcephaly, hypotonia, profound global developmental delay often with poor or absent speech, and characteristic dysmorphic facial features, including hypertelorism and abnormal nose.
Identifier: DOID:9005356
Synonyms: H4C3-RELATED CONDITION; HIST1H4C-ASSOCIATED DISORDER; TEBIVANED1; Tessadori-van Haaften Neurodevelopmental Syndrome 1; TEVANED1
Parent terms: is a microcephaly; is a Muscle Hypotonia; is a Dwarfism; is a Tessadori-van Haaften Neurodevelopmental Syndrome
